# CTC-338M12.6

Organism: Homo sapiens
Source: miEAA, NPInter mature

microRNAs (1):
hsa-miR-106a-3p
